Organism: Homo sapiens
Source: Harmonizome dataset Roadmap Epigenomics Histone Modification Site Profiles (part 2 of 2)
Set type: histone modification site profile
Association: gene-histone modification site profile associations by modification of histone near gene in cell or tissue
Measurement: histone DNA-binding by ChIP-seq

Genes, continued:
ATF7IP2, LAMC2, NCK1, PIR, IFT140, C1orf122, ACADM, AMOTL2, PRKD1, PRSS35, ZNF671, CCT2, LYRM4, LINC00111, TAF2, PECR, EEFSEC, SMOX, ZNF286B, HADHB, FAM241B, SERTAD3, BIK, FAM168A, ZNF251,
RHOT2, MAP3K5, ZNF761, LOC440700, CD320, NSG2, POT1, LARS1, ADK, ZC3H15, PIGC, LOC643201, ANO5, ZBTB37, ZSWIM2, TRIM38, AHCTF1, PTK6, RPS6KA5, RFX3, IGFBP7, SLC25A51, TRAF2, MIR4783, SNX29,
CARD19, GALNT18, CIT, SHKBP1, SELENOM, MIB1, DERA, LOC100507462, CCNI2, E2F1, NOX5, AKAP5, NINJ1, CFAP47, UBE2D4, PLCD4, TMEM94, CDK7, PIGG, TIGD5, UPK3A, GLRX3, ERICH6, THUMPD2, EFHC2,
MMS19, IRS2, TMEM196, PIK3CA, CC2D2A, FAM86HP, MIR4530, IER5L, NME6, PAFAH2, KAT7, ARMC1, SNX16, OAZ3, FOXE1, FANCD2, ASF1B, KCNJ8, SETDB1, PPIL4, E2F2, ACTA2, TXNRD3, VPS13C, MRPL39,
M1AP, NOP14, HAUS8, DUSP14, SELENOT, MIR3655, PRSS22, SPATA2, CEP170B, METTL18, TRIM5, NCOA7, GGH, BLM, C1R, PAXIP1, CDC25A, GPATCH2, PCGF6, DCBLD1, CD99L2, TMEM44, RBM43, STIMATE-MUSTN1, UFM1,
FAM120A2P, AMN1, NANP, ZNF559-ZNF177, MIR2110, MIR4278, SLC17A5, BRIX1, MIR4741, NKAIN2, PPTC7, BMF, TM4SF1, MIR564, QRSL1, ERCC6L2-AS1, NMRK1, ADCY6, SNORA10, HEXA-AS1, GDAP2, SLC30A6, MAPKAP1, RBM10, RNGTT,
DCK, UPF3B, PMM2, PIGM, SLC38A10, KIF6, QSER1, KHK, DORIP1, SFXN1, GANAB, PIMREG, TBC1D14, TBL1XR1, ZMPSTE24, M6PR, ATP5MJ, HMSD, PLEK2, WARS2, GJD2, NEO1, TEP1, FANCB, SNX5,
GLIS3, CNEP1R1, ZNF480, STK10, H2BC21, RAET1K, DEGS2, IMMP1L, CBLN1, GMCL1, NRDC, RABIF, NRIP3, SHPK, DDX39B, TRIM61, ZNF618, ZNF658, EPHA1, ATP2C2, MRE11, MED10, PDE6D, GRK5, HNRNPH2,
KIF22, PPFIBP1, ZNF222, RGS7, ANKRD40, CFAP144, POLH, MIR4785, PLPPR5, USP53, TSC22D3, CHCHD4, CXorf38, AP3B1, SLC16A1, CERS5, ATG4B, GTF3C4, PAH, NR4A3, DHFR2, PIGF, COL5A1, C21orf58, IL10RB,
SMAGP, MAN2B2, DACT2, PUS7L, USE1, ZFHX4, GINS1, GMIP, GNMT, ZRANB3, BCL3, PCDHAC1, GPAT3, ZNF32, OLA1, KCTD14, FAM43A, TGFB1I1, PALB2, TRAPPC10, WBP2, OPRL1, PLEKHM2, ZNF234, SLC16A6,
NDUFB11, ZNF572, HP1BP3, KARS1, CD2AP, EDA2R, UNC5A, CBFA2T2, ARHGAP22, RSPH14, CAND2, PLCXD1, PILRB, RNFT2, TRAPPC8, ZNF624, ATP6V0D1, PCLO, CENPL, SNORD54, USP46, QPCT, ARL1, RBPMS2, PLXDC2,
NUDT17, CREB1, FAM168B, LOXL2, HEATR5B, C8orf76, GMEB2, XPO5, LARS2, ILDR1, GPR37L1, FAM66B, SELENOS, LCORL, ZC3H13, ANK1, AUH, MARCHF5, EOLA1, ISCA2, LHPP, LYSMD3, DLGAP5, ZCCHC12, SOCS3,
CYP2U1, GRIPAP1, PPARGC1A, WDR89, MIR4253, PLCG2, ACOX2, NDUFAF2, SORBS1, SLC27A1, MINDY3, ZFYVE1, EFNA5, EIF3J, KCNV1, MIR3188, DHRS4, BAIAP2L1, COX5A, ST3GAL2, EMC3, FBLL1, PARPBP, PRPSAP2, MIR636,
SIAH1, THEMIS2, FAM111B, HES6, FDX2, IGSF9, OXNAD1, SLC18B1, CCNF, H2AZ1, GTF2H5, PPP1R3G, CYP46A1, KAT2A, TBC1D8B, SPNS2, ZNF620, HPDL, ZNF45, TVP23B, LOC644554, SLC25A32, ATM, LOC100505658, ST6GALNAC3,
XYLT1, PRUNE2, NGDN, SETD1B, NDC1, SLC30A9, ZNHIT3, SELENOF, NXPH1, CCDC171, GXYLT2, EEF1E1-BLOC1S5, SOD1, TUBA8, SLC19A1, ST20, ORAI3, KCTD5, SOX5, GPATCH11, ZFP1, PALS2, NUDT6, KHDRBS1, TLE4,
LINC01550, CCDC74B, SHISA5, ELAVL2, HHIP, LRBA, ZNF333, CROT, TPGS2, PLA2G1B, JPX, SVIP, CDK2, SCLY, FANCL, FAM234B, PIK3R1, ABCD1, SLC25A48, USP28, GSTM4, BRD10, MOB1A, TMEM87B, TATDN3,
SNORA13, PSRC1, C19orf48P, VWA3B, NSG1, RANGRF, GEMIN2, STXBP3, DYNC1LI1, PUS3, STIP1, TCAIM, PIGP, GRHL1, PTEN, GDAP1L1, TMCC1, GAN, SHFL, NDUFAF4, PGAM5, TBC1D2, DENND6B, BPGM, LINC00612,
RAB9A, BCO1, IFT27, CHCHD6, TSPAN12, RASSF8, SLX4, ODC1, PSD3, IFIH1, SOWAHB, SAMTOR, HELZ, PRKCSH, DCTN1, C2CD3, DAGLB, C1QL4, ZNF75D, RAP2A, SH3BGRL2, TOP1MT, DPY19L2P2, EXOSC5, HMG20A,
PRLR, AFG1L, GLRX, MARCKS, SLAIN2, TTPAL, EPHB1, NDUFS5, CIMAP3, ACVR2B, MRI1, MAST2, HMG20B, DLX3, TTTY15, ACRBP, ZNF615, PTK2, ZFP69B, PSMA3-AS1, XRCC3, SAR1B, NTM, GALNS, TTC28,
CFAP57, SNX4, NT5C, TGFA, SLC18A2, POLE4, PPP2R3B, SEMA3G, JMJD7-PLA2G4B, ETFDH, LINC00526, SLC35G2, C16orf46, MTMR12, ABTB2, TMX2, RNMT, COQ5, CD47, MIR1470, IFIT1, AKR7A3, MIR4707, PGBD4, HERC6,
UBA6, NIPAL2, CRCP, MORC2-AS1, CEP170, LOC644656, PHOSPHO2-KLHL23, TMEM161B, MYT1L, PLEKHM3, CEP135, CEP192, GHR, RBKS, ZNF484, BZW2, FBXO4, SNORD45C, PRKACB, CTU2, SNTA1, ERI1, ALG2, SLC12A8, DYNC2H1,
PCNX4, AGBL3, SFTPA1, EIF4E1B, FPGT, WASH2P, KIFAP3, NPAS2, TMPRSS2, YJU2, PCLAF, FAM156A, H2BC15, PFKFB2, PELO, TTC23L, CCKBR, TARS2, USP43, EVC, SLC13A5, MCM6, TMSB15B, DONSON, FAM218A,
BPHL, DCTN5, SNHG10, ZNF501, DPH5, DYNC2I2, CDK5RAP3, LOC100132356, MYO9B, TMTC2, RFX8, CANX, SLC12A9, UBN1, COMMD3, ZNF8, ZNF432, IRAK1, CLOCK, C4orf46, ZNF502, CCDC169-SOHLH2, SLAIN1, RTN4IP1, HACD1,
PCDHB12, GNPAT, CCT6B, SENP2, LOC645166, VPS26A, LMTK3, ERLIN1, MMP24, WIPF2, GARRE1, CCDC88A, CYP2J2, KCNQ1OT1, DIAPH1, USP18, KCTD19, BEND6, GALNT3, DOK1, PNMT, ZXDA, SLC2A4, MTERF1, EIF3F,
NSL1, ANKMY2, ZNF687, CXCL1, ACOT1, ASPHD2, RPP30, KLB, LXN, CCDC149, AKTIP, RPP38-DT, ZNF35, PRMT9, PURG, ZNF646, SPAG6, CFAP206, OASL, SH2D5, TAMM41, PNPO, PXMP4, MEX3A, ATP6V1D,
RAPGEF6, MPLKIP, SPPL2A, LMO2, GEMIN8P4, ARHGEF38, WASHC3, TBCCD1, NUDT16L2P, CSK, POFUT3, FBXO8, RASL10B, FRAS1, HBP1, LATS2, CARD11, MARCHF10, ZNF611, HDAC6, SPINK2, SCAI, UBAP1, ATF6, NABP1,
ACTL6B, PTCH1, LRRC71, N4BP3, DARS2, POLR1F, GADL1, TOGARAM2, SYT2, ZNF18, CDS1, MIR4672, PSAT1, RAPGEF3, FAM149A, IRAK2, CCDC68, SLC30A7, VCPIP1, TAB3, CTNNBL1, POLR2B, SPC25, TRIM45, MTA3,
HNRNPDL, TXNL1, CAPZA1, USP49, KRT10-AS1, FAM13A, TBX21, SUMF1, METTL26, ARMH4, ZNF197, C10orf53, ACOXL, GLIPR1L2, LEO1, ITPRIPL2, PPIL6, ANKRD26, USP34, GALE, PALMD, CUL4A, CGNL1, C1GALT1, TMPO,
MCM3AP, XRCC2, WDR53, CRISPLD2, LOC100130987, SNORD110, RMND1, TUBG1, VWA5B1, HOMER1, CCNA2, ZNF223, FHIP1B, ITGA6, CCT6A2P, ZNF804A, ARHGAP24, PAWR, EPCIP-AS1, NKD1, SLC22A23, ASXL2, LOC100130451, KLHDC9, BORCS7-ASMT,
AGO1, MCTP1, MAPK1, UCK1, TTF1, ATG4A, LMF2, MAGI3, BCO2, SLC39A3, ZNF507, ATP6V1A, ZNF486, CCNB2, RNF166, TMBIM4, E2F7, INPP5F, SWAP70, SMIM8, FBXO30, CEP41, PNISR, PRLHR, SHC3,
ABCA5, RIOK2, C10orf88, ZNF274, RBM12B-AS1, DKK2, SF3B4, NDUFV1, TP53I13, FBH1, TRIM44, MED19, OMA1, SPATS2, ZNF408, IP6K1, ZNF835, INTS14, TTC14, HOMER3, TCN2, ADAM23, HAUS3, LYPD6B, RAD21L1,
CCDC178, ETV5, GFUS, PXDN, CCDC170, LHFPL6, NTN4, TMEM232, CEP83, CRYGC, CRIPT, ATP1B2, ACSM3, NUP35, TNFAIP8, PCSK4, GEN1, CREG1, CCDC87, F11, FBF1, LOC100507156, N4BP2L2, SERTM1, CATSPERT,
DOCK8, DNAH14, TMEM230, MGARP, NF2, IFFO2, AKNA, CDCP1, CNOT8, ZFYVE16, TMEM126A, ZNF525, CPPED1, ZFP91, FAM201A, ZNF846, GNPNAT1, ID1, FAM114A2, LHFPL1, ATP1A3, MTX3, CREG2, SLC7A4, KMT5A,
CCDC15, GLMN, GOLGA4, ZNF440, RGPD5, FAM86FP, DCAF10, IFTAP, AP3S1, HNRNPA1L2, ZNF107, TDRKH, VSTM2A, ANKRD9, MIR3935, DLEC1, SAYSD1, DNAJC24, FNBP1L, FAM161B, FAM89A, BTBD9, GALK2, NXN, EIF4B,
ELP5, ZBED5, ANKEF1, TM9SF3, ACAP2, LINS1, GALM, ZNF26, GRAMD1C, SEMA3C, PRKAA1, MIR1258, ZNF233, LINC00652, ERMAP, PLCL2, MIR3960, SUOX, PHF12, PDE8B, JRKL, ENPP4, SLC35A1, CCDC163, TENT4A,
TNS1, RFWD3, IFT88, TMX1, HPSE, CHAC2, FBXL7, KCNH7, PHC1, PBLD, IFT22, ZNF14, CDCA4, CSTF2, MOXD1, C5orf34, RAB27A, LRRC28, CIMIP6, MXD1, CNTNAP2, PPP1R9A, SLC10A5, SLC25A42, CHMP4C,
WDR11, DAB2, DOLK, CPEB3, G3BP1, BCS1L, DOCK9, GPR27, FBXO48, UBAP2, H2AZ2, DNAJC19, TANGO6, TMEM126B, FASTK, STAMBPL1, FTCD, LINC00852, FAM135A, PRADC1, RAB22A, EGFR, MAGEH1, MVD, OVOL2,
AFG3L2, ELOB, NIPBL, CCNE2, PMAIP1, GPR107, RTRAF, BCL2L10, NTAQ1, BCAS3, NDUFS1, NUCB1, ZNF155, LLPH, DDX60, XK, DRC8, ZNF454, ISM2, RTKN2, DHRS12, SPC24, SLC9A9, MIMS1, ZNF557,
MPHOSPH6, ZNF727, MCF2L2, HS3ST3A1, MIR3665, CDC20B, LDAH, RAB27B, TINAGL1, ZNF579, CISD2, TRPV3, NFS1, DCAF6, FBXO25, AFTPH, BEAN1, RPS28, CSTF1, NPPC, MTR, LOC100130992, EBF1, SLFN5, ASAH2B,
LAMC1, CCDC28A, ZNF702P, C12orf42, ANKRD36, CASP6, ACSS1, INTS13, PHTF2, NAT16, RASA2, ZNF25, LCOR, DNER, YIPF1, TUBB2B, FBXO42, SCYL2, DEPP1, CCDC13, CECR2, PLK1, IGF1R, ZPBP, SSTR5,
ZNF700, SUPT3H, UVSSA, PTMS, GM2A, MBD5, MRRF, CCNYL1, MCTS2, UCP2, TMEM52, GNB5, LIG4, CIB2, WRAP73, RAD52, UTP20, MGAT5B, LOC148709, ZNF436-AS1, SMAD4, PPP6R2, ZNF816-ZNF321P, SLC25A14, FAM53A,
PARP10, TCIRG1, MCMBP, CWF19L1, ACTR2, RIDA, ZFYVE21, TMEM120B, ATL3, DBT, WNT10A, ZNF441, BCLAF1, TMEM47, CPSF4, ANKRD50, GABARAPL2, RAPGEF4, TMEM127, PATJ, EHD3, YTHDC2, RCOR1, GRM8, UBTD2,
RGN, SNORD29, CPA1, MAPK10, EPDR1, ZNF784, GIPC2, COX7A2, GOLGA1, AAA1, MED13L, C1D, PAK5, COMMD9, POPDC1, CIMIP2C, GAS1, NOC4L, POU2AF3, EDEM1, HACD3, DIS3, CXCL2, LIN7C, VAMP1,
AK8, ZNF674, LKAAEAR1, ADCK5, LOC400940, SRP72, WNK1, MTF2, ACSL1, MOCS2, ZFYVE27, SYN2, DESI2, KLHL28, CFAP44, ZNF630, SNAPC1, FRG1BP, PPP1R9B, CCDC122, NIPAL1, PKHD1L1, EHMT1, DNAJB4, MRGBP,
EEF1G, LYRM2, ENTPD2, TNFRSF9, APAF1, PSMB2, MTREX, ORAI2, MAN1A2, TTLL3, ZNF202, MOSMO, DUSP2, ZNF451, MED11, PMS2, STK32C, MYLK, OSBPL6, MDH1, NHSL1, CXCR4, RFXANK, KCND1, WDR45,
DTWD1, SGSH, HIPK1, ZRANB2-AS1, ITGA9, SLC36A4, CCDC6, CIBAR1-DT, RAPGEF5, ANK3, TTC21B, USP1, CBY1, ZNF385B, CCDC74A, MELK, CCDC88C, GNPDA2, SLC25A17, TMEM128, HSCB, DDX12P, BRWD3, INSR, PPP3CA-DT,
ALG6, TRAP1, MRPL4, MIR4664, PACS1, TCEAL6, ARL6IP6, ARSA, ACO1, ZNF662, CYP4F24P, PAMR1, MRPS26, KMT5C, CHRM5, NUCB2, WAPL, UBTD1, FOSL2, ZNF134, NDUFA12, ZBTB16, MST1, PRKN, SPHK1,
RPS6KA3, EIF2A, TSPAN8, MRNIP, PPME1, PKN2, ACADL, RBMXL1, INSIG2, CAAP1, MIR3936HG, STX11, KPNA6, TFB1M, CR1L, ICE2, GNPDA1, LRTOMT, PTPRF, SCARA3, CACNA1D, FAM174A, ZNF414, STAT5B, RALGAPB,
GTF2IRD1, TAFA4, ZNF431, ZSCAN16, FBL, ZFAND1, FICD, S100B, MMAA, SERPINB8, RECQL5, ABCG2, DNAJC10, ZNF763, ARSK, ZNF510, FRG1, KIAA0513, DCDC2B, SERF2, KSR2, FBXL17, TSC1, RPL23AP53, MBNL3,
ZNF853, TUBGCP4, RFNG, H2AC11, RTTN, RPL34, PEX11A, SPDYA, PXDC1, ALOX15P1, CYC1, CRLF3, ADAMTS7, PPP1R3C, AGFG2, KLHL13, ARHGEF1, AIMP2, SCARNA12, SHROOM2, SIK3, SPMIP4, MMD, TYMSOS, CACNB4,
ZNF594, NFE2, CILP2, FOXO4, LTN1, PPIC, CLUL1, ENOX1, PPFIA1, TIGD3, SLC27A2, LOC285074, TXLNA, DNAJB9, NRM, THAP4, ZNF354C, SLC25A24, SMAD2, SLC35G1, C3orf70, ITPKA, DPYSL3, FOXA1, SGSM2,
ARHGEF26-AS1, MSANTD2, GALNT12, MICALL2, TCIM, SPTSSB, PHKA1, GLB1, PDHB, CAMK2N1, LOC286059, SKIC3, HMMR, HIRIP3, ST6GALNAC2, MRPL38, CPNE9, STEAP1, CDO1, SUCLG1, VSIR, ORC6, MIR3661, PLPBP, ANO10,
CCDC134, CCDC39, RBL1, RARB, NUP188, SLC45A3, DCUN1D5, LRRC36, SRP54, LRRC57, HSPA12A, STK33, DMTN, FTO, KMT2A, ZNF660, FANCE, SORT1, STIMATE, QTGAL, TTF2, NEURL4, AUNIP, MPP1, MRPS9,
DYNLT3, HENMT1, DTWD2, PTCD1, AK7, MAPK9, LOC439994, PDHA1, SERP1, WDPCP, EID1, BTBD8, DYRK1A, FGFR1OP2, CLIP4, EMSY, QSOX1, HS3ST3B1, SUCLG2, ACVR1C, ZNF668, MIR600, LPCAT4, DEUP1, USP20,
KLC1, ST8SIA5, MEX3B, ZNF273, POLA2, COXFA4, NBR2, HTATIP2, C16orf95, RHBG, RNF113A, DCLK2, RBIS, ABITRAM, SYDE2, DBF4B, CARMIL1, THAP12, KATNBL1, INO80E, SYNJ2BP, CAMSAP2, ZNF420, HFE, SLC25A5-AS1,
NYAP2, GPR63, CIMIP2B, CORO1C, PARP11, BMPR1A, GAS2L3, IMPDH1, RPRD1B, EHHADH, JOSD2, ZCCHC18, MRPS18A, TM4SF5, ATRIP, MTRES1, CEP57, MYBL1, KRIT1, SASH1, EXOC7, DOC2A, TWF1, FLJ22184, SLF1,
NAB2, NQO1, NLK, RAB9B, ARIH2OS, ASXL3, DDX42, BSN, NOL9, TOB2, OSGEPL1, CLN6, JMJD7, MATCAP1, CENPN, LACC1, MTARC1, TMEM260, LIN52, KANK1, SAP130, CFAP69, PDSS1, PTPN23, NOPCHAP1,
IARS1, SNRPC, PGM2L1, MTCH2, STAT4, MEF2B, SLC22A4, ANKRD39, OXR1, PRNP, PLCE1, KIDINS220, CSTPP1, ZCCHC9, KHNYN, PLEKHG7, C2orf69, ATAD5, ZNF425, HCG25, RWDD3, TMEM45A, RAB8B, RMND5B, NRGN,
PCTP, FARS2, ASB1, SPG7, PCDHB4, GABARAP, MIR34B, DDX3X, CENPO, PIK3R2, SH2B1, STYX, MROH8, SLC19A3, MRPL2, CNTN4, FEZ2, ODF2, KDM6B, PREX2, YAE1, PTPA, FANCA, OPA3, AQR,
SMC6, CFAP36, PWWP2A, NCBP1, EIF2AK4, RBM19, CFAP46, LHX4, CPNE7, TSNAX-DISC1, ITPR1, ZDHHC12, ANKRD27, RFC5, AKAP7, EEIG2, TMEM229B, C8orf44, CMPK1, SPAG17, FAM86C1P, DPYD, CEP152, MIR4482, TRIM69,
FIGNL1, MACIR, MAP3K4, WHAMMP3, NIPAL4, ATOSA, TMEM145, TEX261, GFRA1, UBL7, CASP8AP2, ABHD17C, CLGN, LRPAP1, ELK1, LINC02716, GNAQ, MDM2, NUDT12, FLJ36777, CARS1, PDCD2, GORAB, FTL, MARCHF7,
MICU2, GSTO2, LOC440461, UBE2V2, TTC3, GLUD2, NFATC2, GIPC1, CDHR1, LOC100130700, TXNDC12, SNX17, IWS1, ZNF774, RSPH4A, ETFRF1, RBFA, ELP1, APOBEC3F, FLVCR1-DT, ARG2, CTHRC1, LRIF1, EIF2B4, SLCO2A1,
BANF1, C6orf118, ALAS1, ZNF302, ZNF548, SERGEF, C11orf65, UBE2D3, SEL1L3, SUPT6H, PLAU, B3GALNT2, TMEM150C, KATNAL2, UNC50, USP6NL, VGLL3, RUNDC1, GUSBP5, B3GNT5, SENP7, PRSS27, NDUFAF1, RFC2, KIF24,
ARMCX1, LOC100499484, CPED1, ADGRV1, LOC284798, DNAJC21, DIPK1A, HMGCR, HSD17B14, CACHD1, RTL6, ZNF793, BMS1, SLC46A3, TSLIG3C, FGD3, NALCN, IL12A, NUDT18, INPP5J, CDKL5, SDSL, SMARCE1, RSU1, KIF21A,
MOB4, GALNT7, ALDOC, ANKRD6, DEK, KRAS, LSM14A, AGMAT, DLEU1, PES1, CYFIP1, MT2A, SREK1IP1, CCDC66, SEC24B, CCND2, STK11IP, DOCK5, JAGN1, DCPH1, PSMD10, TMEM50A, GSTM2, ARHGAP11A, OXGR1,
TP53TG1, POLA1, MCM10, C15orf40, DCDC1, CEP162, LRRC8E, SNORA49, PDE4A, ARPC1A, SLEAR, LEPROT, IST1, PACSIN1, TXN, DHX35, MERTK, CEP15, TEKT3, DUS1L, TMEM91, RAD51, DNAJC3, NEDD4L, AFAP1L1,
SEPTIN6, BARD1, REEP4, MFAP3, TM2D1, PIN4, SPAG5, RORC, PMVK, TMEM50B, ILDR2, SLC66A1LP, CTNNAL1, PXYLP1, ZNF221, CHD1L, PRDM5, PDE7A, LIN7B, CCNJL, NEBL, ZNF544, NTNG2, SLC49A3, STPG2,
ZBTB21, POLR3G, FMNL3, TLR5, MTHFD1, CCNQ, SLCO4C1, SFXN4, SLC9B1, WDR19, RTN1, RASSF2, HNMT, ITGA5, ZNF317, ALOX5, SLC16A13, RPL22L1, ZNF33B, SGK2, SCN1B, H1-10-AS1, PDCD2L, TP53BP2, SMC2,
IL15, AASS, ITGA1, ARNT2, NDNF, MGLL, TNFRSF10D, KIF20B, UBB, ZNF815P, UNC80, LRRC34, FAM3B, PLTP, PCNT, DHX36, RNF135, ISOC2, RBBP4, ZNF433, IDH3B, RAD54L, NKX2-2, APBA1, GPR19,
FBXL2, MXRA7, LOC100379224, DICER1, USP42, FRK, TLCD3A, ZNF512, COL8A2, SNX27, PPM1J, RHOJ, MPC1, SAV1, PTPN21, DNAH7, MARK1, NXPE3, RBM11, SPIRE2, VRK1, STAU2, DIAPH3, TUBGCP5, CEP70,
BHLHE41, PPP1R16B, DHODH, HSF4, TP53INP1, C3orf62, NID1, GPR157, NPY1R, CIDECP1, SAXO6, MAPK4, SLC9A3-OT1, COMMD10, VPS26C, TTK, TPCN2, SETD3, CNOT1, FBXW4, HUNK, MAK16, SLC35F2, POLD3, RB1,
SLC25A33, PTGR2, DPP3, RAC2, HIGD1A, ROMO1, ZSCAN23, CIMAP1C, PARD3B, GLB1L3, PPIEL, RRAGC, ZBTB35, GLG1, LOC100507501, SOCS1, SEC61A2, PM20D2, CCDC191, PRKCQ, FAM177B, SPG11, GLT1D1, ZC2HC1A, MCMDC2,
CDAN1, PBK, TIMM23, SAMD13, SLC25A19, TMC4, LOC389765, SYT17, SLC4A4, SPESP1, ZNF582, SIRT1, ZMYM4, ARPC1B, MMACHC, NFIX, GJA3, LINC01465, ZDHHC6, NDUFAF6, NAALAD2, NIPSNAP3B, C8orf44-SGK3, GBX1, GOLPH3L,
CAST, DDX6, TSPAN15, C1orf159, PLXNA3, NCOA3, MYCL, TIMM29, LOC646762, MKI67, TPPP, LINC02872, TUFM, PPP6C, ZNF506, FBXO7, LIPT2, ZNF717, FSTL4, KLHDC10, TPM2, ECT2L, UBE2D1, PPP1R7, PHF19,
USF2, POLR2L, CHCHD5, PADI2, DDX11L2, NDOR1, PARD6G, TLR1, MEAK7, SMYD4, NELFB, TMEM154, ERAL1, ZNF563, SBDS, PKD2L2, TNK2, ZNF600, VIL1, ARFGAP2, DRC12, DTD2, WDFY3-AS2, QTRT2, SLC71A2,
MFSD6L, GAS5, MRPL55, RLN2, AFF1, SRSF1, CDC27, RPS12, ZNF592, TBC1D19, CDC23, DHX30, RELB, USP32, PDF, SMG1, SEMA3A, OSBP2, TMEM45B, MIR1282, SCYL3, WDR31, MAST4, ZNF585A, GTPBP10,
ABTB1, NDUFAF7, TAF9B, SNX24, CDK9, GPSM2, LPP-AS2, ZDHHC3, C21orf91, ATP6AP2, PUDP, CRYL1, EEF2KMT, MIR1469, THEM4, AGTPBP1, ZNF830, MCRIP1, NPFFR2, IL13RA1, CTNND2, CACNA1B, FGGY, RHBDF1, WDHD1,
THRB, ZNF770, ZNF81, BTN3A2, MT1X, DTX1, PRCP, HOMEZ, RIIAD1, OGFRL1, ANXA9, SCO1, DHX57, OXSR1, AGBL2, BRPF1, CLDN23, GUSBP1, LINC00265, DAP, WDR37, ZNF398, GFOD3P, ZNF529, ASS1,
FAM227B, TSPAN5, ZNF559, PLSCR4, SNRPB2, FAF2, RARS2, SUGT1, PLLP, MARCHF1, CYB561A3, A4GALT, KLHL8, SPECC1, COPG1, LRRC23, MRPS11, CABCOCO1, STAT6, TGS1, DPF2, ACTR3C, HIPK3, TOP2A, VCF1,
IRF6, ZNF613, CCDC185, EPS8, ZNF230, PEX7, HELLS, LOC100192426, FRRS1L, YTHDF3, CSGALNACT2, ENO4, PATL1, GTF2H2C, SNCB, EXOSC1, ETFA, KIAA1614, LSAMP, MIR3178, NOG, DUT, MPND, BSPRY, STIL,
CHLSN, GNA14, ZSCAN2, OSBPL2, SPTBN1, GOT1, RPS6KB1, FTCDNL1, ABRACL, SAP30L, SORCS2, SLC16A10, PRSS12, ZNF780B, HSPB2, PALM2AKAP2, FDXACB1, TRAPPC2, ETV4, FGL2, RNPEPL1, LRRIQ3, DPH3, TMEM176B, POP7,
RAB38, CEP126, AGTR1, FOS, ZNF397, TCF25, ZNF487, CDC5L, ARHGAP31, CCDC126, OFD1, XTBD1, PYGL, LINC00092, ADORA2B, SETDB2, CTTNBP2NL, LOC100130705, SERHL2, AMOT, CALU, GPT2, TMEM161A, DNAAF1, NEK5,
SLC2A12, ZMYM1, MGAT2, ZNF562, ZNF585B, RXYLT1, UTP15, FLRT2, FAHD2A, ST3GAL6, STX16-NPEPL1, FAM171A1, RLF, ZNF143, LRRC49, ECHDC1, CSNK1G3, CRPPA, NUP153, ABI2, SIRT5, PHF10, ARSD, NIT2, CEP131,
VSTM5, FMNL1, PGM2, TBL3, SLC26A11, PTPRZ1, CYP7B1, FHAD1, TRPC4, LOC729506, CAP2, LRFN5, ADARB2, ABLIM3, IMPA2, TRAM2, EEF1AKMT1, LUZP2, CFAP91, KLF4, ATRNL1, TSSK3, METAP2, USP15, PAQR8,
VEGFC, UBE2K, ACOT12, SAMD4A, MESP1, BCAS2, MGAT4A, ANAPC7, CFTR, TERF2IP, RPGRIP1L, QTMAN, BRIP1, ERCC6L2, CD55, ATR, MMS22L, ST3GAL4, TDP1, CA13, ZNF800, C19orf25, NSFL1C, TTC39B, COL24A1,
CHST7, ZNF132, MLKL, ENTPD7, PTP4A2, ADAT2, CCZ1B, ADAM32, POLR3F, WDR93, MACF1, ANXA3, RNF5P1, TAF9, CALY, LOC728739, MIPEP, VPS41, USP10, RGS5, ATAD2B, F5, DBR1, PRXL2A, MT1M,
LEKR1, CDCA3, CLDN1, SEPT5-GP1BB, WDFY3, UTP6, ASIC1, C19orf44, PABPC1L, CMC1, LOC100505715, PSMD3, KIF4A, LOC100507373, TBC1D32, AMIGO2, SEPHS1, EEPD1, MYL12B, YIPF6, KIF13B, SGPP1, MPV17L, PHACTR2, MIR4665,
BLOC1S5-TXNDC5, FUCA1, SGK1, LINC00240, OIP5-AS1, ICAM5, SLC35E4, CLIP1, RNPEP, PNO1, ALPL, BDNF-AS, CCPG1, PDHX, PRORP, CEBPZ, TOP6BL, LINC00574, STAG3L4, TPST2, ADGRB3, ZBTB6, SH3PXD2B, ZNF23, LOC283683,
LHFPL5, PRH1-PRR4, FBXO22, SNPH, NPNT, ANKS1B, MIR410, KIAA1328, DCAF8, PPFIBP2, SPCS1, B9D1, LRPPRC, SOCS7, MGMT, PPID, GAREM2, ZNF93, ZFP30, FKBP15, EPN3, SHBG, SYT3, STK4, ARHGEF39,
FAIM, SCG3, BLVRA, CCBE1, METTL24, ACP7, SHISA2, FGF12, DIS3L2, EEF1AKMT2, TARS1, CCDC169, RNF138P1, BMP5, CX3CL1, G6PC2, SPACA6, PCDHA5, CRYBG1, HPCAL4, MTIF2, SNORD50B, DENND2C, PANK3, MAP3K13,
SPATA24, SCAMP5, PIBF1, NDUFA7, AFF4, AGK, DNAI4, MIR4645, EGLN3, MAGEE2, CLPSL2, SPRING1, GRK4, NR2C2AP, PLCD3, GPR161, NAGPA, ITGA2, GATB, TMF1, COX19, GAS2L1, LOC344967, MARK2P9, MAGOHB,
DIP2A, LOC730102, TRIM7, MIR124-3, NEMP1, MTX2, LOC647323, MIR638

Gene list: H3K9ac_Pancreatic Islets
